Organism: Mus musculus
Source: Alliance of Genome Resources curated wild-type expression
Aspect: anatomical structure

Genes expressed here (13):
- Adh7 (alcohol dehydrogenase 7 (class IV), mu or sigma polypeptide): (TS12, RNA in situ) PMID:8621625
- Sox9 (SRY (sex determining region Y)-box 9): (TS12, RNA in situ) PMID:11668602
- Crabp1 (cellular retinoic acid binding protein I): (TS14, RNA in situ) PMID:10662648
- Sox10 (SRY (sex determining region Y)-box 10): (TS14, RNA in situ) PMID:12086465; (TS13, RNA in situ) PMID:12086465; 1 more
- Msx2 (msh homeobox 2): (TS12, RNA in situ) PMID:11668602
- Flrt3 (fibronectin leucine rich transmembrane protein 3): (TS13, RNA in situ) PMID:19635589
- Cdh6 (cadherin 6): (TS12, RNA in situ) PMID:9126293
- Msx1 (msh homeobox 1): (TS12, RNA in situ) PMID:9142497; (TS13, RNA in situ) PMID:9142497
- Arid5b (AT-rich interaction domain 5B): (TS14, RNA in situ) PMID:11404092; (TS12, RNA in situ) PMID:11404092; 1 more
- Flrt2 (fibronectin leucine rich transmembrane protein 2): (TS13, RNA in situ) PMID:19635589
- Foxd3 (forkhead box D3): (TS13, RNA in situ) PMID:9767163
- Ets1 (Ets proto-oncogene 1, transcription factor): (TS13, RNA in situ) PMID:7689222
- Itga4 (integrin alpha 4): (TS13, immunohistochemistry) PMID:9758701

Structure: future midbrain neural crest
Identifier: EMAPA:16143
Parent terms: is a future brain neural crest; part of future midbrain; part of future midbrain neural fold
